Organism: Mus musculus
Source: miEAA, miRTarBase mature

microRNAs (1):
- mmu-miR-9-5p

microRNA set: Hist3h2ba
